Organism: Homo sapiens
Source: Enrichr library Rare Diseases AutoRIF ARCHS4 Predictions
Set type: genes associated with a disease
Resource: https://amp.pharm.mssm.edu/geneshot/

Genes (200):
F7, HSD17B6, TDO2, ACOX2, CYP8B1, TMPRSS6, CES2, GBP7, CYP4A22, FGL1, RBP5, SERPINA4, POR, SERPINF2, ORM2, CPB2, ABCC6, CREB3L3, ACOT12, CYP2A6, AFM, UGT2B10, ACSM2A, CYP2E1, G6PC1,
KHK, ACSM5, PLG, APOH, GLYCTK, TF, TFR2, MASP2, AADAC, EPHX1, CFHR1, SERPINA10, C3P1, CFHR4, AOX1, HPD, HRG, RP5-966M1.6, CFHR5, GATM, SHMT1, ACY1, PAH, MTTP, ABCB11,
APOA5, GLYAT, ASGR2, MTARC2, MTND4P20, APOC4-APOC2, GC, KLKB1, MAT1A, ITIH3, C6, ITIH1, EHHADH, SULT2A1, ABCG8, BAAT, BHMT, HMGCS2, HP, F9, PGLYRP2, NR1H4, CFHR2, HPN, APOF,
PRODH2, SEC16B, RBP4, CFB, ABCB4, UROC1, PROC, UGT2B4, HNF4A, ANG, C8B, DPYS, VTN, RGN, SAA4, TST, UGT1A1, ADH6, GLYATL1, AKR7A3, LPA, CYP2D6, BHMT2, CYP2B6, SLC27A2,
ALDH4A1, ARG1, MST1, RP4-608O15.3, PIPOX, GPT, SLC28A1, CYP2J2, PLA2G12B, APOC3, HABP2, CFH, SLC38A3, SLC22A1, SERPINC1, GJB1, FETUB, CPN2, CYP2C8, ACSM2B, AGXT, DIO1, ANGPTL3, C4A, C9,
FTCD, RP11-400G3.5, ADH1A, FGA, INHBC, PON1, F2, F13B, PTGR1, AGXT2, SERPINA1, FCN2, HPR, GYS2, FMO3, SLCO1B1, C5, TMEM82, UGT2B7, NR1I2, AKR1C4, C8A, SLC17A4, HAO2, SLC25A47,
ORM1, ALB, SERPIND1, ABCG5, C2, FMO5, ITIH4, FGG, CYP4F2, HPX, PLGLB2, HGD, SLC10A1, PC, UGT1A3, A1CF, KNG1, DMGDH, C4BPA, FGB, CYP4A11, ADH4, SLC22A7, GNMT, HGFAC,
PCK1, APCS, CFHR3, APOC4, HAO1, REEP6, ADH1C, F12, TAT, CYP2C9, NAT2, UGT2B15, SLC2A2, MBL2, TSKU, OTC, UGT1A9, AMBP, ENTPD5, PCK2, F11, APOC2, CYP2C18, UGT1A4, APOC1

Set: Argininosuccinic aciduria
